ZNF850 (Homo sapiens): relations recorded in curated interaction databases

ZNF850 interacts with CBX3 (BioGRID) [PMID 34079125]; CUL3 (BioGRID) [PMID 35563538]; FBL (IntAct/BioGRID) [PMID 29568061]; KLF15 (IntAct/BioGRID) [PMID 35140242]; KLF16 (IntAct/BioGRID) [PMID 35140242]; RNF4 (BioGRID) [PMID 29180619].